Organism: Macaca mulatta
Source: Gene Ontology annotations
Aspect: molecular function
Evidence codes: IEA electronic annotation

Genes annotated directly (1):
- PRKAG2 (protein kinase AMP-activated non-catalytic subunit gamma 2): enables, IEA

GO term: phosphorylase kinase regulator activity
Modulation of the activity of the enzyme phosphorylase kinase.
Identifier: GO:0008607
Parent terms: is a protein kinase regulator activity
